# broken chromosome clustering

Organism: Macaca mulatta
Source: Gene Ontology annotations
Aspect: biological process
Evidence codes: IBA biological aspect of ancestor; IEA electronic annotation

The process of bringing together chromosomes fragments resulting from DNA damage. Broken chromosome tethering during mitosis ensures clustered segregation of the fragments to a single daughter cell nucleus, facilitating re-ligation with limited chromosome scattering and loss and enhancing genome integrity.

Genes annotated directly (2):
- CIP2A (cellular inhibitor of PP2A): involved in, IBA; IEA
- TOPBP1 (DNA topoisomerase II binding protein 1): involved in, IEA

Identifier: GO:0141112
Parent terms: is a chromosome organization; part of DNA damage response
